Organism: Drosophila melanogaster
Source: Alliance of Genome Resources disease annotations
Evidence codes: IEA electronic annotation

Associated genes (1):
- Pde6 (Phosphodiesterase 6): implicated via orthology, IEA based on PDE6B (Hsa), Pde6b (Mmu)

Disease: retinitis pigmentosa 40
A retinitis pigmentosa that has material basis in mutation in the PDE6B gene on chromosome 4p16.
Identifier: DOID:0110375
Synonyms: Rod-cone dysplasia 1; Rod-cone dysplasia 1a; RP40
Parent terms: is a autosomal recessive disease; is a retinitis pigmentosa
